Organism: Homo sapiens
Source: Harmonizome dataset GeneSigDB Published Gene Signatures
Set type: PubMedID
Association: gene-PubMedID associations by PubMedID of publication reporting gene signature
Measurement: association by data aggregation

Genes (34):
- PEX11A (peroxisomal biogenesis factor 11 alpha)
- HADH (hydroxyacyl-CoA dehydrogenase)
- FASN (fatty acid synthase)
- PCTP (phosphatidylcholine transfer protein)
- ACSL1 (acyl-CoA synthetase long chain family member 1)
- ACSL5 (acyl-CoA synthetase long chain family member 5)
- EHHADH (enoyl-CoA hydratase and 3-hydroxyacyl CoA dehydrogenase)
- ACADM (acyl-CoA dehydrogenase medium chain)
- SLC27A1 (solute carrier family 27 member 1)
- MSMO1 (methylsterol monooxygenase 1)
- ACADL (acyl-CoA dehydrogenase long chain)
- CPT2 (carnitine palmitoyltransferase 2)
- ACOX1 (acyl-CoA oxidase 1)
- ABCD2 (ATP binding cassette subfamily D member 2)
- APOA4 (apolipoprotein A4)
- SLC27A5 (solute carrier family 27 member 5)
- PLTP (phospholipid transfer protein)
- ECI2 (enoyl-CoA delta isomerase 2)
- LPL (lipoprotein lipase)
- NDUFAB1 (NADH:ubiquinone oxidoreductase subunit AB1)
- ACOT7 (acyl-CoA thioesterase 7)
- SLC27A4 (solute carrier family 27 member 4)
- APOA5 (apolipoprotein A5)
- HSD17B4 (hydroxysteroid 17-beta dehydrogenase 4)
- ECH1 (enoyl-CoA hydratase 1)
- PEX19 (peroxisomal biogenesis factor 19)
- ELOVL2 (ELOVL fatty acid elongase 2)
- ACAA1 (acetyl-CoA acyltransferase 1)
- MTTP (microsomal triglyceride transfer protein)
- PIPOX (pipecolic acid and sarcosine oxidase)
- SCD (stearoyl-CoA desaturase)
- APOM (apolipoprotein M)
- ABCD3 (ATP binding cassette subfamily D member 3)
- CRAT (carnitine O-acetyltransferase)

Gene list: 15375163-SuppTable2
Study: PMID:15375163
Link: http://genesigdb.org/genesigdb/signaturedetail.jsp?signatureId=15375163-SuppTable2
